# ZFP82 (ZFP82 zinc finger protein)

Organism: Homo sapiens
Source: ChEA3 tissue library, upper GI
Content: genes co-expressed with the factor in samples of this tissue

Co-expressed genes (300):
TEX10, PCDHA14, RPL21P47, AKR1B1P7, RP11-351O1.3, LRRC25, ZC2HC1A, DAP3P1, KCNH1, RP11-530A18.1, TLX3, HMGB1P28, ITGA11, GRIK2, RP11-1212A22.7, NKAIN3, NONOP2, CDH9, DHFR2, CSNK1A1L, RP11-289K10.1, MYEF2, ITK, SPINK9, CCL16,
CRYZL1, GRM4, CXXC4, AC011380.8, EXOSC3, LMNTD1, TUSC1, RP11-124G5.1, SOX12, LDAH, SYNE4, MROH8, COX20, DNAJC24, MESP1, C2orf92, FNIP2, RP11-722G7.1, MEIS1, DDAH2, PIRT, ARSD, ZNF815P, NOL3, RND2,
SOX5, NOL7, HOXB3, ZNF493, FBP1, PPM1E, MCMDC2, CLEC3A, MARCKSL1, PPIL3, RP11-832N8.1, RP11-324H7.1, RP11-305M3.2, YAF2, ZNF714, RPL24, TBC1D7, BTNL2, CFAP97D1, IGF2BP2, TRIM26BP, CAMK1G, NPRL2, JADE1, RPL38,
BCLAF3, NFU1P2, PRICKLE3, AMZ2P1, SPATA33, RPS3P6, MTF2, FGF13, SVOP, MACROD2, PTH2R, RPS23P1, PLD3, USP49, METTL5, RAB6B, IL12RB1, RP11-566K19.12, COG8, TSPYL3, NLRP8, CLDN11, CSF2RA, GABRG3, GEMIN6,
RPLP0P2, SARNP, ZNF704, RSPRY1, CCDC171, RPL17P49, DLX2, ZCCHC9, ZDHHC15, MMS22L, C19orf47, AC073055.2, RPS6KL1, FRG1EP, SOBP, MOAP1, MCPH1, RP3-514P16.1, MTRNR2L12, COX6C, TBC1D30, DNAH2, KCNE1, ASCL1, STXBP1,
SARM1, GEMIN8, ABHD12B, LENG9, CTD-2206N4.4, COXFA4, CLEC11A, RPS27P25, RP11-165H4.2, RPS20P14, SYT1, RPL12P38, TCAM1P, COX6B1P4, CYP4F8, ZNF583, AP000705.8, NXNL1, H3-3A, SRP14, RPS16, C5AR2, CLN3, NPPA, SNAP25,
PTCHD4, DLGAP2, PCDHB18P, CACYBP, MACROH2A2, ODF2L, CYB5R5, LST1, ZFPL1, NYAP2, MARCHF11, P2RX5-TAX1BP3, CABP7, UNC79, AC010733.5, HMSD, ARL3, SSBP3, PMCHL1, SNRPN, CLIP3, SAG, ZNF432, MT-ND3, LPAR2,
RCCD1, NDST3, PGM5P2, SYT5, CH17-5A7.1, TCAF2, CD28, NDUFB6, RP11-33B1.1, TOMM20L, ATP5F1E, FXYD6, ZNF639, UBE2E2, TMSB4XP4, MGAT4C, MLLT11, GMEB1, POU2AF1, AC110926.4, NCAM1, ZIM2, MTND1P22, SDCBP2P1, CLASP2,
RP11-234A1.1, SLC30A10, CELF3, SFXN5, PRORY, PINLYP, DYNC1I2, PAAF1, GLIPR1L2, NACA4P, POU2F2, ADH4, ENDOV, UQCR11, CLDN19, DCX, GGCX, TCTN1, AKR7L, CRX, SNRPC, CXorf38, C11orf65, GEMIN2, KHDC1L,
SYT17, CTCFL, AC018755.16, ELN, RP11-790I12.4, NUGGC, CCR4, MPPED2, FFAR4, AC009961.2, WDR83, GPR137C, MALSU1, CMC1, ZBED11, MCRIP1, BAMBI, CTB-161J7.2, CCDC169, NUMBL, RP11-313J2.1, RNASEK-C17orf49, OR4K6P, TNFAIP8, NDUFA5P8,
TMEM126B, IMP3P2, RP4-799G3.1, CATSPERG, EFNA3, SPRYD7, OPN1LW, USP24P1, FNBP1L, XRRA1, MTND6P16, ARL6, RP11-745A24.3, ZNF610, FAU, XXBAC-B33L19.10, CLEC4M, AP1S2, ADGRD2, PIGP, SGK3, ARMH1, MAS1, DALRD3, ALOX15,
RP11-592N21.1, CDX4, COX6B1, FGF9, FMN2, RP11-432M8.10, NOX4, TKFC, ACE3P, ATP6V0E1, RP11-107P7.6, GNB5, METTL21A, EIF1B, TCF25, OR7G3, HDAC2, OR11H2, MT-ND1, DEFB107A, HABP4, QPRT, OR4P4, RP11-204E4.4, SLC13A4
